imago
Homo sapiens, Harmonizome dataset TISSUES Text-mining Tissue Protein Expression Evidence Scores

An insect in its sexually mature adult stage after metamorphosis. (BRENDA Tissue and Enzyme Source Ontology, BTO_0001512)

Set type: tissue
Association: protein-tissue associations from automated text-mining of biomedical literature
Measurement: association by text-mining

Genes (36):
PHLPP1 DUT EML1 THEM5 UNG SPTB PARVA SHKBP1 KMO DYNLRB1 CNTNAP1 AGA HSPB8 PGD TREH TP63 TPT1 TYR BTC FRY SPTA1 PI3 ACHE HSF1 PPP1R12A
NELFCD CTSS PYGB PYGL PYGM OCLN MYD88 CTSD CAT G6PD B3GAT1
